Organism: Macaca mulatta
Source: Gene Ontology annotations
Aspect: molecular function
Evidence codes: IEA electronic annotation; ISS sequence or structural similarity

Genes annotated directly (1):
- DPEP1 (dipeptidase 1): enables, IEA; ISS

Genes annotated directly: enables, IEA (4):
- CPS1 (carbamoyl-phosphate synthase 1)
- MTHFR (methylenetetrahydrofolate reductase)
- MMUT (methylmalonyl-CoA mutase)
- NOX4 (NADPH oxidase 4)

Further genes annotated to more specific terms (59):
A0A5F8A5R9, ADGRB1, ANXA1, ANXA10, ANXA11, ANXA13, ANXA3, ANXA4, ANXA5, ANXA6, ANXA7, ANXA9, APPL1, APPL2, AXL, C1QC, CAVIN2, CD300A, FASN, FCHO2, FOLR1, FOLR2, FTCD, FTCDNL1, GAP43,
GAS6, GPR143, GRAMD1B, GSDMA, GSDMC, GSDMD, GSS, GSTM2, GSTM4, JPH2, LANCL1, LOC694628, MARK1, MFGE8, MGST2, MMACHC, MME, MTHFS, OSBPL10, OSBPL5, OSBPL8, PLEKHN1, PTGES, RPE65, RS1,
SCARB2, SLC19A1, SMPD3, SYT5, SYT9, THBS1, TIMD4, TLN1, TREM2

GO term: modified amino acid binding
Binding to a modified amino acid.
Identifier: GO:0072341
Synonyms: amino acid derivative binding
Parent terms: is a binding
Child terms with annotated genes: phosphatidylserine binding (44); folic acid binding (6); phosphopantetheine binding (1); glutathione binding (7); L-DOPA binding (1)
